GLYR1
Homo sapiens, miEAA, miRTarBase mature

microRNAs (31):
hsa-miR-6130, hsa-miR-6873-5p, hsa-miR-6731-5p, hsa-miR-4779, hsa-miR-6129, hsa-miR-6894-5p, hsa-miR-6760-5p, hsa-miR-6867-5p, hsa-miR-574-5p, hsa-miR-32-5p, hsa-miR-6127, hsa-miR-4691-3p, hsa-miR-221-3p, hsa-miR-6077, hsa-miR-92b-3p, hsa-miR-6797-5p, hsa-miR-8485, hsa-miR-4510, hsa-miR-92a-3p, hsa-miR-6133, hsa-miR-766-5p, hsa-miR-6818-5p, hsa-miR-1249-5p, hsa-miR-4756-5p, hsa-miR-8085,
hsa-miR-7106-5p, hsa-miR-1321, hsa-miR-877-3p, hsa-miR-6880-5p, hsa-miR-4739, hsa-miR-24-3p
